epoxide metabolic process (GO:0097176)
Mus musculus, miEAA, GO Annotations indirect mature

microRNAs (6):
- mmu-miR-706
- mmu-miR-124-3p
- mmu-miR-342-3p
- mmu-miR-494-3p
- mmu-miR-377-3p
- mmu-miR-325-3p
